Organism: Rattus norvegicus
Source: Gene Ontology annotations
Aspect: molecular function
Evidence codes: IEA electronic annotation; ISO sequence orthology; ISS sequence or structural similarity

Genes annotated directly (5):
- Parp10 (poly (ADP-ribose) polymerase family, member 10): enables, ISO
- Parp11 (poly (ADP-ribose) polymerase family, member 11): enables, ISO
- Parp16 (poly (ADP-ribose) polymerase family, member 16): enables, ISS; IEA; ISO
- Parp3 (poly (ADP-ribose) polymerase family, member 3): enables, IEA; ISO
- Sirt6 (sirtuin 6): enables, ISO

GO term: NAD+-protein-lysine ADP-ribosyltransferase activity
Catalysis of the reaction: L-lysyl-[protein] + NAD+ = H+ + N(6)-(ADP-D-ribosyl)-L-lysyl-[protein] + nicotinamide.
Identifier: GO:0140804
Parent terms: is a NAD+-protein mono-ADP-ribosyltransferase activity
